Organism: Mus musculus
Source: MSigDB 2026.2.Mm, Mammalian Phenotype Ontology

Members (25):
- Ace (angiotensin I converting enzyme)
- Agt (angiotensinogen)
- Alms1 (ALMS1, centrosome and basal body associated)
- Arhgdia (Rho GDP dissociation inhibitor alpha)
- Cd151 (CD151 antigen)
- Col4a4 (collagen, type IV, alpha 4)
- Col4a5 (collagen, type IV, alpha 5)
- Fan1 (FANCD2/FANCI-associated nuclease 1)
- Gdnf (glial cell line derived neurotrophic factor)
- Htr3a (5-hydroxytryptamine (serotonin) receptor 3A)
- Magi2 (membrane associated guanylate kinase, WW and PDZ domain containing 2)
- Mmut (methylmalonyl-Coenzyme A mutase)
- Mocos (molybdenum cofactor sulfurase)
- Nfat5 (nuclear factor of activated T cells 5)
- Pdss2 (prenyl (solanesyl) diphosphate synthase, subunit 2)
- Ptgs2 (prostaglandin-endoperoxide synthase 2)
- Slc2a9 (solute carrier family 2 (facilitated glucose transporter), member 9)
- Slc3a1 (solute carrier family 3, member 1)
- Slc7a9 (solute carrier family 7 (cationic amino acid transporter, y+ system), member 9)
- Smad3 (SMAD family member 3)
- Tns1 (tensin 1)
- Trex1 (three prime repair exonuclease 1)
- Uox (urate oxidase)
- Upk1a (uroplakin 1A)
- Xdh (xanthine dehydrogenase)

Set: MP_TUBULOINTERSTITIAL_NEPHRITIS
diffuse or local inflammation and edema of the interstitial tissue of the kidney, including the renal tubules; usually secondary to drug sensitization, systemic infection, graft rejection, or autoimmune disease
Exact source: MP:0011405
